Set: Slit-Robo signaling complex
Species: Homo sapiens
Database: Enrichr library Jensen COMPARTMENTS
Set type: proteins located in a subcellular compartment
Resource: http://compartments.jensenlab.org/

Genes (47):
- ADAM10 (ADAM metallopeptidase domain 10)
- ANXA3 (annexin A3)
- ARTN (artemin)
- CBLL1 (Cbl proto-oncogene like 1)
- CDH2 (cadherin 2)
- CELSR3 (cadherin EGF LAG seven-pass G-type receptor 3)
- CHD7 (chromodomain helicase DNA binding protein 7)
- CNTNAP1 (contactin associated protein 1)
- DAND5 (DAN domain BMP antagonist family member 5)
- DDR2 (discoidin domain receptor tyrosine kinase 2)
- EFNA1 (ephrin A1)
- EMB (embigin)
- ETS1 (ETS proto-oncogene 1, transcription factor)
- FOXA2 (forkhead box A2)
- FOXJ2 (forkhead box J2)
- GDNF (glial cell derived neurotrophic factor)
- GLCE (glucuronic acid epimerase)
- GREM1 (gremlin 1, DAN family BMP antagonist)
- HOXA2 (homeobox A2)
- HOXB2 (homeobox B2)
- HSA-MIR-146A-5P
- HSA-MIR-29A-3P
- LCP1 (lymphocyte cytosolic protein 1)
- MC3R (melanocortin 3 receptor)
- MESP1 (mesoderm posterior bHLH transcription factor 1)
- NRTN (neurturin)
- NTN1 (netrin 1)
- ONECUT1 (one cut homeobox 1)
- ROBO1 (roundabout guidance receptor 1)
- ROBO2 (roundabout guidance receptor 2)
- ROBO3 (roundabout guidance receptor 3)
- ROBO4 (roundabout guidance receptor 4)
- S100A6 (S100 calcium binding protein A6)
- SEMA3A (semaphorin 3A)
- SEMA3C (semaphorin 3C)
- SLC17A5 (solute carrier family 17 member 5)
- SLIT1 (slit guidance ligand 1)
- SLIT2 (slit guidance ligand 2)
- SLIT3 (slit guidance ligand 3)
- SRGAP1 (SLIT-ROBO Rho GTPase activating protein 1)
- SRGAP2 (SLIT-ROBO Rho GTPase activating protein 2)
- SRGAP3 (SLIT-ROBO Rho GTPase activating protein 3)
- TBX18 (T-box transcription factor 18)
- TBX2 (T-box transcription factor 2)
- USP33 (ubiquitin specific peptidase 33)
- VEGFA (vascular endothelial growth factor A)
- YWHAE (tyrosine 3-monooxygenase/tryptophan 5-monooxygenase activation protein epsilon)
